GO term: microtubule-based movement
Species: Candida parapsilosis CDC317
Database: Gene Ontology annotations
Description: A microtubule-based process that results in the movement of organelles, other microtubules, or other cellular components. Examples include motor-driven movement along microtubules and movement driven by polymerization or depolymerization of microtubules.
Identifier: GO:0007018
Parent terms: is a microtubule-based process
Child terms with annotated genes: transport along microtubule (2); establishment of mitochondrion localization, microtubule-mediated (1); chromosome movement towards spindle pole (3); microtubule polymerization based movement (3); microtubule plus-end directed mitotic chromosome migration (1)
Aspect: biological process
Evidence codes: IEA electronic annotation

Genes annotated directly: acts upstream of or within, IEA (5):
- CPAR2_106730 (uncharacterized protein)
- DYN1 (dynein heavy chain)
- KAR3 (Kar3p)
- KIP1 (Kip1p)
- KIP3 (tubulin-dependent ATPase)

Further genes annotated to more specific terms (9):
- CDC5 (polo kinase)
- CPAR2_201100 (uncharacterized protein)
- CPAR2_201680 (coiled-coil domain-containing protein)
- CPAR2_204760 (uncharacterized protein)
- DNM1 (dynamin-related GTPase)
- KIP2 (Kip2p)
- NUF2 (kinetochore-associated Ndc80 complex subunit)
- TUB1 (alpha-tubulin)
- TUB2 (beta-1 tubulin)
